Organism: Homo sapiens
Source: MSigDB 2026.2.Hs, GO biological process

Members (177):
EDN1, NFKBIA, ANGPTL4, NFKB1, PLA2R1, ABCA12, NAXE, CRHR1, ABCG4, PLIN5, GSK3A, PTPN2, LPL, TREM2, MIR185, KCNK9, CRP, ABCB4, MIR26A1, RPL36, AKT2, NKX3-1, MAPK3, PRKN, C3,
SPP1, GAL, SIRT1, TTC39B, MIR9-1, MYB, IL1B, IL6, MIR130B, PLA2G10, GPIHBP1, PLIN3, IKBKE, CLSTN3, NR1H2, AVPR1B, APOB, AGT, ACACB, YJEFN3, CD36, MSR1, LEP, MIR301B, LDLRAP1,
DISP3, ABCA1, APOA2, FABP3, OSBPL6, RXRA, CETP, EEPD1, BMP6, PLA2G2A, MIR10B, CYP4F2, SURF4, CDC50A, NR1H3, P2RX4, APOC3, ANGPTL3, REPIN1, TRIAP1, GSK3B, MIR27A, MIR148A, MIR33A, APOC2,
DBI, ADIPOQ, FIS1, MIR30C1, MIR758, VSTM2A, ECRG4, ABCA2, PLTP, APOA1, ABCA3, TNFRSF11A, EHD1, CAV1, SREBF2, ZC3H12A, MIR206, TSPO, ITGB3, TAC1, THBS1, GHRL, MIR93, APOA4, IRS2,
MIR34A, GALR1, ARV1, ACSL4, AGTR1, PON1, ITGAV, APOE, ABCG1, CRY2, HILPDA, PLA2G7, MIR17, PLIN2, TAOK3, MIR33B, ACSL5, PCSK9, MIR302A, APOC1, PRAP1, AKT1, ABCA13, CES1, ANXA2,
ABCA5, EPRS1, CRH, PTCH1, GPS2, DAB2, NMB, GDF9, LAMTOR1, VAPA, MIR145, LIPG, SCP2, ATP8A2, ACSL1, SHH, LPCAT3, CRY1, MIF, CYP4A11, DENND5B, RETN, SYK, SCARB1, MIR128-1,
C1QTNF1, MIR19B1, LRP1, FASLG, MIR144, TNFSF11, ZDHHC8, ABCA8, ABCA7, NTSR1, NUS1, XRCC4, PPARA, PRELID1, CYP19A1, MIR613, TMEM97, MIR138-1, MIR27B, EGF, PITPNM2, OXT, PPARG, MIR146A, SAR1B,
MPO, TNF

Gene list: GOBP_REGULATION_OF_LIPID_LOCALIZATION
regulation of lipid localization
Exact source: GO:1905952
